positive regulation of centrosome duplication
Homo sapiens, Gene Ontology annotations

Any process that increases the frequency, rate or extent of centrosome duplication. Centrosome duplication is the replication of a centrosome, a structure comprised of a pair of centrioles and peri-centriolar material from which a microtubule spindle apparatus is organized.

Identifier: GO:0010825
Parent terms: is a regulation of centrosome duplication; is a positive regulation of cell cycle process
Regulates: positively regulates centrosome duplication
Aspect: biological process
Evidence codes: IDA direct assay; IEA electronic annotation; ISS sequence or structural similarity

Genes annotated directly (3):
- CEP120 (centrosomal protein 120): involved in, ISS; IEA
- CEP295 (centrosomal protein 295): involved in, IDA PMID:25131205
- ROCK2 (Rho associated coiled-coil containing protein kinase 2): involved in, IEA
